# Hypercalciuria, Absorptive, 2

Organism: Rattus norvegicus
Source: Rat Genome Database disease ontology annotations
Evidence codes: ISO sequence orthology

Genes annotated directly (1):
- Adcy10 (adenylate cyclase 10): ISO from CTD; ISO from ClinVar PMID:25741868 | susceptibility, ISO from OMIM

Identifier: DOID:9005047
Synonyms: ADCY10-RELATED CONDITION; familial idiopathic hypercalciuria; HCA2
Parent terms: is a Hypercalciuria
